GO term: ditrans,polycis-polyprenyl diphosphate synthase [(2E,6E)-farnesyl diphosphate specific] activity
Species: Rattus norvegicus
Database: Gene Ontology annotations
Description: Catalysis of the reaction: (2E,6E)-farnesyl diphosphate + n isopentenyl diphosphate = a di-trans,poly-cis-polyprenyl diphosphate + n diphosphate.
Identifier: GO:0045547
Synonyms: dehydrodolichyl diphosphate synthase activity
Parent terms: is a prenyl diphosphate synthase activity
Aspect: molecular function
Evidence codes: IBA biological aspect of ancestor; IEA electronic annotation; ISO sequence orthology

Genes annotated directly (2):
- Dhdds (dehydrodolichyl diphosphate synthase subunit): contributes to, IBA; IEA; ISO | enables, IEA; ISO
- Nus1 (NUS1 dehydrodolichyl diphosphate synthase subunit): contributes to, IBA | enables, IEA; ISO
